Organism: Macaca mulatta
Source: Gene Ontology annotations
Aspect: biological process
Further genes annotated only to more specific terms: 660
Evidence codes: IBA biological aspect of ancestor; IEA electronic annotation

Genes annotated directly (5):
- ADAD2 (adenosine deaminase domain containing 2): involved in, IEA; IBA
- ADAD1 (adenosine deaminase domain containing 1): involved in, IBA; IEA
- ADARB2 (adenosine deaminase RNA specific B2 (inactive)): involved in, IBA; IEA
- ADARB1 (adenosine deaminase RNA specific B1): involved in, IEA; IBA
- ADAR (adenosine deaminase RNA specific): involved in, IEA; IBA

Genes annotated directly: involved in, IEA (76):
EXOSC10, EXOSC1, LOC719351, NOL9, TRMT61A, PRPF39, MRM3, CRNKL1, SNRPD3, EXOSC2, ZRANB2, RTCB, KLHL23, WBP11, DROSHA, LARP6, EXOSC8, UQCRH, SSB, A0A5F7ZBM1, TMTC1, CHERP, MRM1, A0A1D5Q8F9, RPUSD2,
U2SURP, PNPT1, SRSF3, EXOSC3, SART3, TARBP1, FASTKD2, MRPL44, SF3A1, NSUN3, RCL1, ADAT1, NSUN4, EXOSC7, ZFC3H1, DDX54, NOP2, POP4, ZNF830, RBM8A, DIS3, UTP6, RNGTT, CSTF3, TRMT2B,
RTCA, SNRPD1, EXOSC5, RPP21, PDCD11, DICER1, DIS3L, EXOSC9, POP7, CLP1, TRNT1, TRUB2, DKC1, XAB2, SFSWAP, SUGP2, PRPF6, LARP7, EXOSC6, RMP64, LSM4, TRUB1, ELAVL4, EXOSC4, TRMT2A,
SUGP1

Genes annotated directly: involved in, IBA (13):
REXO4, EIF4A1, RNASEL, LOC695050, AEN, ZCCHC8, EIF4A2, ISG20, DDX31, DDX28, DNTTIP2, ISG20L2, EXD2

GO term: RNA processing
Any process involved in the conversion of one or more primary RNA transcripts into one or more mature RNA molecules.
Identifier: GO:0006396
Parent terms: is a primary metabolic process; part of gene expression; part of RNA biosynthetic process
Child terms with annotated genes: tRNA-type intron splice site recognition and cleavage (5); mitochondrial RNA processing (27); RNA 5'-end processing (26); rRNA processing (199); mRNA processing (328); tRNA processing (122); RNA splicing (274); snRNA processing (34); RNA 3'-end processing (89); sno(s)RNA processing (10); regulatory ncRNA processing (48); glycoRNA biosynthetic process (1); lncRNA processing (3)
